GO term: lumenal side of endoplasmic reticulum membrane
Species: Arabidopsis thaliana
Database: Gene Ontology annotations
Description: The leaflet of the endoplasmic reticulum membrane that faces the lumen, including any protein embedded in, attached to, or peripherally associated with it.
Identifier: GO:0098553
Parent terms: is a lumenal side of membrane; part of endoplasmic reticulum membrane
Aspect: cellular component
Evidence codes: IBA biological aspect of ancestor

Genes annotated directly: is active in, IBA (6):
SPP, SPPL1, SPPL2, SPPL3, SPPL4, SPPL5
